Organism: Rattus norvegicus
Source: miEAA, GO Annotations indirect mature

microRNAs (64):
rno-let-7a-5p, rno-let-7b-5p, rno-let-7c-5p, rno-let-7d-3p, rno-let-7d-5p, rno-let-7i-5p, rno-miR-1-3p, rno-miR-10b-5p, rno-miR-124-3p, rno-miR-128-3p, rno-miR-129-5p, rno-miR-133a-3p, rno-miR-133a-5p, rno-miR-134-5p, rno-miR-138-5p, rno-miR-139-5p, rno-miR-140-5p, rno-miR-141-3p, rno-miR-146a-5p, rno-miR-17-5p, rno-miR-181a-5p, rno-miR-181d-3p, rno-miR-185-5p, rno-miR-187-3p, rno-miR-18a-5p,
rno-miR-195-5p, rno-miR-200a-3p, rno-miR-206-3p, rno-miR-21-3p, rno-miR-21-5p, rno-miR-210-5p, rno-miR-214-3p, rno-miR-218a-5p, rno-miR-223-3p, rno-miR-23a-3p, rno-miR-24-3p, rno-miR-26a-5p, rno-miR-27a-3p, rno-miR-27b-3p, rno-miR-290, rno-miR-292-5p, rno-miR-298-5p, rno-miR-29a-3p, rno-miR-29b-3p, rno-miR-29c-3p, rno-miR-30a-5p, rno-miR-30e-5p, rno-miR-320-3p, rno-miR-34a-3p, rno-miR-34a-5p,
rno-miR-350, rno-miR-376b-5p, rno-miR-378a-3p, rno-miR-378a-5p, rno-miR-382-5p, rno-miR-409a-3p, rno-miR-494-3p, rno-miR-497-5p, rno-miR-500-3p, rno-miR-503-5p, rno-miR-92a-3p, rno-miR-93-5p, rno-miR-99a-5p, rno-miR-9a-5p

microRNA set: axon (GO:0030424)
